peltate gland
Homo sapiens, Harmonizome dataset TISSUES Text-mining Tissue Protein Expression Evidence Scores

The monoterpene fraction of the lemon-scented sweet basil (Ocimum basilicum) cv Sweet Dani consists mostly of citral (a mixture of geranial and neral), with lower levels of geraniol and nerol. These compounds are stored in the peltate glands found on the leaf epidermis. Younger leaves, which have a higher density of such glands, also have a higher content of monoterpenes than older leaves. (BRENDA Tissue and Enzyme Source Ontology, BTO_0005197)

Set type: tissue
Association: protein-tissue associations from automated text-mining of biomedical literature
Measurement: association by text-mining

Genes (2):
- EMX1 (empty spiracles homeobox 1)
- FDPS (farnesyl diphosphate synthase)
